Smyd2
Mus musculus, miEAA, NPInter mature

microRNAs (6):
- mmu-miR-100-5p
- mmu-miR-1902
- mmu-miR-298-5p
- mmu-miR-320-3p
- mmu-miR-342-3p
- mmu-miR-99a-5p
